MST2/STK3
Homo sapiens, PTMsigDB

Category: kinase substrate sites curated by PhosphoSitePlus

Substrates and sites (11):
- SAV1 (salvador family WW domain containing protein 1): S36; S269; T26; S27
- PRKCA (protein kinase C alpha): S226; T228
- ABL1 (ABL proto-oncogene 1, non-receptor tyrosine kinase): T735
- MAP1LC3B (microtubule associated protein 1 light chain 3 beta): T50
- MOB1B (MOB kinase activator 1B): T74; T35; T12
- LATS1 (large tumor suppressor kinase 1): S909; T967; T1079; T1060; T1012; S872
- STK3 (serine/threonine kinase 3): T378; T180
- MOB1A (MOB kinase activator 1A): T35; T12; T74
- YAP1 (Yes1 associated transcriptional regulator): S127
- NEK2 (NIMA related kinase 2): S406; S365; S356; S438
- NR3C1 (nuclear receptor subfamily 3 group C member 1): S682; T562; T668; S746
